# PMC4131143-18 2014 1558 MOESM3 ESM.xlsx-3d D10HS Vs YAHS -HS up-Unnamed 7 MAP3K14

Organism: Homo sapiens
Source: Enrichr library Rummagene kinases
Set type: gene sets mined from supplementary tables of open-access papers
Resource: https://rummagene.com/

Genes (125):
- CCAR1 (cell division cycle and apoptosis regulator 1)
- TXNL1 (thioredoxin like 1)
- UBE2L5 (ubiquitin conjugating enzyme E2 L5)
- LYPLA1 (lysophospholipase 1)
- PRG4 (proteoglycan 4)
- PSMD5 (proteasome 26S subunit, non-ATPase 5)
- MPI (mannose phosphate isomerase)
- RAB11A (RAB11A, member RAS oncogene family)
- FABP4 (fatty acid binding protein 4)
- NOVA1 (NOVA alternative splicing regulator 1)
- VAPA (VAMP associated protein A)
- WFDC8 (WAP four-disulfide core domain 8)
- NXN (nucleoredoxin)
- SCPEP1 (serine carboxypeptidase 1)
- SF3B1 (splicing factor 3b subunit 1)
- SUMO1 (small ubiquitin like modifier 1)
- HAT1 (histone acetyltransferase 1)
- ANP32A (acidic nuclear phosphoprotein 32 family member A)
- FTH1 (ferritin heavy chain 1)
- SERPINB4 (serpin family B member 4)
- TST (thiosulfate sulfurtransferase)
- NXNL2 (nucleoredoxin like 2)
- DHX9 (DExH-box helicase 9)
- ACSM4 (acyl-CoA synthetase medium chain family member 4)
- RRM1 (ribonucleotide reductase catalytic subunit M1)
- LGMN (legumain)
- UAP1 (UDP-N-acetylglucosamine pyrophosphorylase 1)
- SNX12 (sorting nexin 12)
- LMNA (lamin A/C)
- RMDN1 (regulator of microtubule dynamics 1)
- CST5 (cystatin D)
- KRTAP19-1 (keratin associated protein 19-1)
- HMGB2 (high mobility group box 2)
- SPTAN1 (spectrin alpha, non-erythrocytic 1)
- ESD (esterase D)
- GCLC (glutamate-cysteine ligase catalytic subunit)
- SKP1 (S-phase kinase associated protein 1)
- TPR (translocated promoter region, nuclear basket protein)
- SMARCC1 (SWI/SNF related BAF chromatin remodeling complex subunit C1)
- ANP32CP (acidic nuclear phosphoprotein 32 family member C, pseudogene)
- GTPBP1 (GTP binding protein 1)
- ANXA5 (annexin A5)
- COPB2 (coat protein complex I subunit beta 2)
- SARNP (SAP domain containing ribonucleoprotein)
- SMARCE1 (SWI/SNF related BAF chromatin remodeling complex subunit E1)
- BDH1 (3-hydroxybutyrate dehydrogenase 1)
- RRBP1 (ribosome binding protein 1)
- PXDN (peroxidasin)
- HEXA (hexosaminidase subunit alpha)
- DLG1 (discs large MAGUK scaffold protein 1)
- WDR1 (WD repeat domain 1)
- UBE2L3 (ubiquitin conjugating enzyme E2 L3)
- PKM (pyruvate kinase M1/2)
- ELOC (elongin C)
- GNPDA1 (glucosamine-6-phosphate deaminase 1)
- PPM1B (protein phosphatase, Mg2+/Mn2+ dependent 1B)
- ACP3 (acid phosphatase 3)
- NPC2 (NPC intracellular cholesterol transporter 2)
- PBRM1 (polybromo 1)
- MTA3 (metastasis associated 1 family member 3)
- CTSA (cathepsin A)
- PPP1R7 (protein phosphatase 1 regulatory subunit 7)
- GBE1 (1,4-alpha-glucan branching enzyme 1)
- NASP (nuclear autoantigenic sperm protein)
- PARK7 (Parkinsonism associated deglycase)
- SDR9C7 (short chain dehydrogenase/reductase family 9C member 7)
- CMPK1 (cytidine/uridine monophosphate kinase 1)
- NEFH (neurofilament heavy chain)
- FAXC (failed axon connections homolog, metaxin like GST domain containing)
- STRN3 (striatin 3)
- SERPINI2 (serpin family I member 2)
- TPPP2 (tubulin polymerization promoting protein family member 2)
- RABGGTA (Rab geranylgeranyltransferase subunit alpha)
- HMGA2 (high mobility group AT-hook 2)
- FAF1 (Fas associated factor 1)
- DSPP (dentin sialophosphoprotein)
- AKR1B1 (aldo-keto reductase family 1 member B)
- MUC5AC (mucin 5AC, oligomeric mucus/gel-forming)
- CCDC18 (coiled-coil domain containing 18)
- CBX1 (chromobox 1)
- VPS35 (VPS35 retromer complex component)
- ZWILCH (zwilch kinetochore protein)
- CHMP1B (charged multivesicular body protein 1B)
- FKBP1C (FKBP prolyl isomerase family member 1C)
- PPIF (peptidylprolyl isomerase F)
- TAGLN3 (transgelin 3)
- APEH (acylaminoacyl-peptide hydrolase)
- MUC2 (mucin 2, oligomeric mucus/gel-forming)
- BOLA1 (bolA family member 1)
- CTSV (cathepsin V)
- HPGDS (hematopoietic prostaglandin D synthase)
- CAP1 (cyclase associated actin cytoskeleton regulatory protein 1)
- MTHFD1 (methylenetetrahydrofolate dehydrogenase, cyclohydrolase and formyltetrahydrofolate synthetase 1)
- GPS1 (G protein pathway suppressor 1)
- MPPED1 (metallophosphoesterase domain containing 1)
- USP5 (ubiquitin specific peptidase 5)
- CTSL (cathepsin L)
- DUT (deoxyuridine triphosphatase)
- PLS3 (plastin 3)
- LSM7 (LSM7 homolog, U6 small nuclear RNA and mRNA degradation associated)
- HSPB1 (heat shock protein family B (small) member 1)
- PGM1 (phosphoglucomutase 1)
- PLAA (phospholipase A2 activating protein)
- SERPINB3 (serpin family B member 3)
- PFKFB2 (6-phosphofructo-2-kinase/fructose-2,6-biphosphatase 2)
- EIF5A (eukaryotic translation initiation factor 5A)
- UBA2 (ubiquitin like modifier activating enzyme 2)
- INPP5A (inositol polyphosphate-5-phosphatase A)
- IST1 (IST1 factor associated with ESCRT-III)
- PSMD13 (proteasome 26S subunit, non-ATPase 13)
- FKBP1A (FKBP prolyl isomerase 1A)
- SDHA (succinate dehydrogenase complex flavoprotein subunit A)
- ACSL4 (acyl-CoA synthetase long chain family member 4)
- NAA38 (N-alpha-acetyltransferase 38, NatC auxiliary subunit)
- GPT (glutamic--pyruvic transaminase)
- MIF (macrophage migration inhibitory factor)
- ASNS (asparagine synthetase (glutamine-hydrolyzing))
- ALDH8A1 (aldehyde dehydrogenase 8 family member A1)
- RANGAP1 (Ran GTPase activating protein 1)
- CLEC4A (C-type lectin domain family 4 member A)
- USP14 (ubiquitin specific peptidase 14)
- FLNA (filamin A)
- HINT1 (histidine triad nucleotide binding protein 1)
- EIF5AL1 (eukaryotic translation initiation factor 5A like 1)
- NDRG1 (N-myc downstream regulated 1)

Study: PMC4131143
